Organism: Homo sapiens
Source: miEAA, GO Annotations indirect mature (part 2 of 2)

microRNAs, continued:
hsa-miR-4723-3p, hsa-miR-4723-5p, hsa-miR-4724-3p, hsa-miR-4724-5p, hsa-miR-4725-3p, hsa-miR-4725-5p, hsa-miR-4726-3p, hsa-miR-4726-5p, hsa-miR-4727-5p, hsa-miR-4728-3p, hsa-miR-4728-5p, hsa-miR-4729, hsa-miR-4730, hsa-miR-4731-3p, hsa-miR-4731-5p, hsa-miR-4732-3p, hsa-miR-4732-5p, hsa-miR-4733-3p, hsa-miR-4733-5p, hsa-miR-4734, hsa-miR-4735-3p, hsa-miR-4735-5p, hsa-miR-4736, hsa-miR-4739, hsa-miR-4740-3p,
hsa-miR-4740-5p, hsa-miR-4741, hsa-miR-4742-3p, hsa-miR-4742-5p, hsa-miR-4743-3p, hsa-miR-4743-5p, hsa-miR-4744, hsa-miR-4745-3p, hsa-miR-4745-5p, hsa-miR-4746-3p, hsa-miR-4747-3p, hsa-miR-4747-5p, hsa-miR-4748, hsa-miR-4749-3p, hsa-miR-4749-5p, hsa-miR-4750-3p, hsa-miR-4751, hsa-miR-4752, hsa-miR-4753-3p, hsa-miR-4753-5p, hsa-miR-4755-3p, hsa-miR-4755-5p, hsa-miR-4756-3p, hsa-miR-4756-5p, hsa-miR-4757-5p,
hsa-miR-4758-5p, hsa-miR-4759, hsa-miR-4760-3p, hsa-miR-4760-5p, hsa-miR-4761-3p, hsa-miR-4761-5p, hsa-miR-4762-3p, hsa-miR-4762-5p, hsa-miR-4763-3p, hsa-miR-4763-5p, hsa-miR-4764-5p, hsa-miR-4765, hsa-miR-4766-5p, hsa-miR-4767, hsa-miR-4768-3p, hsa-miR-4768-5p, hsa-miR-4769-3p, hsa-miR-4770, hsa-miR-4771, hsa-miR-4772-3p, hsa-miR-4772-5p, hsa-miR-4773, hsa-miR-4774-3p, hsa-miR-4774-5p, hsa-miR-4775,
hsa-miR-4776-3p, hsa-miR-4777-3p, hsa-miR-4778-3p, hsa-miR-4778-5p, hsa-miR-4779, hsa-miR-4780, hsa-miR-4781-3p, hsa-miR-4781-5p, hsa-miR-4782-3p, hsa-miR-4782-5p, hsa-miR-4783-5p, hsa-miR-4784, hsa-miR-4786-3p, hsa-miR-4786-5p, hsa-miR-4787-3p, hsa-miR-4787-5p, hsa-miR-4788, hsa-miR-4789-3p, hsa-miR-4789-5p, hsa-miR-4790-3p, hsa-miR-4790-5p, hsa-miR-4791, hsa-miR-4793-3p, hsa-miR-4793-5p, hsa-miR-4794,
hsa-miR-4795-3p, hsa-miR-4795-5p, hsa-miR-4796-3p, hsa-miR-4796-5p, hsa-miR-4797-3p, hsa-miR-4797-5p, hsa-miR-4798-3p, hsa-miR-4798-5p, hsa-miR-4799-3p, hsa-miR-4799-5p, hsa-miR-4800-3p, hsa-miR-4800-5p, hsa-miR-4801, hsa-miR-4802-3p, hsa-miR-4802-5p, hsa-miR-4803, hsa-miR-4804-3p, hsa-miR-483-3p, hsa-miR-483-5p, hsa-miR-484, hsa-miR-485-3p, hsa-miR-485-5p, hsa-miR-486-3p, hsa-miR-486-5p, hsa-miR-487a-3p,
hsa-miR-487a-5p, hsa-miR-487b-5p, hsa-miR-488-3p, hsa-miR-488-5p, hsa-miR-489-3p, hsa-miR-490-3p, hsa-miR-490-5p, hsa-miR-491-3p, hsa-miR-491-5p, hsa-miR-492, hsa-miR-493-5p, hsa-miR-494-3p, hsa-miR-494-5p, hsa-miR-495-3p, hsa-miR-495-5p, hsa-miR-496, hsa-miR-497-3p, hsa-miR-497-5p, hsa-miR-498-5p, hsa-miR-499a-3p, hsa-miR-499a-5p, hsa-miR-499b-3p, hsa-miR-5000-3p, hsa-miR-5000-5p, hsa-miR-5001-3p,
hsa-miR-5001-5p, hsa-miR-5002-3p, hsa-miR-5002-5p, hsa-miR-5003-3p, hsa-miR-5003-5p, hsa-miR-5004-3p, hsa-miR-5004-5p, hsa-miR-5006-3p, hsa-miR-5006-5p, hsa-miR-5007-3p, hsa-miR-5007-5p, hsa-miR-5008-3p, hsa-miR-5008-5p, hsa-miR-5009-3p, hsa-miR-500a-3p, hsa-miR-500a-5p, hsa-miR-500b-3p, hsa-miR-500b-5p, hsa-miR-501-5p, hsa-miR-5010-3p, hsa-miR-5010-5p, hsa-miR-5011-3p, hsa-miR-5011-5p, hsa-miR-502-5p, hsa-miR-503-3p,
hsa-miR-503-5p, hsa-miR-504-3p, hsa-miR-504-5p, hsa-miR-5047, hsa-miR-505-3p, hsa-miR-505-5p, hsa-miR-506-3p, hsa-miR-506-5p, hsa-miR-507, hsa-miR-508-3p, hsa-miR-508-5p, hsa-miR-5087, hsa-miR-5088-3p, hsa-miR-5088-5p, hsa-miR-5089-3p, hsa-miR-5089-5p, hsa-miR-509-3-5p, hsa-miR-509-5p, hsa-miR-5090, hsa-miR-5092, hsa-miR-5093, hsa-miR-5094, hsa-miR-510-3p, hsa-miR-510-5p, hsa-miR-511-3p,
hsa-miR-511-5p, hsa-miR-512-3p, hsa-miR-512-5p, hsa-miR-513a-3p, hsa-miR-513a-5p, hsa-miR-513b-3p, hsa-miR-513b-5p, hsa-miR-513c-3p, hsa-miR-513c-5p, hsa-miR-514a-3p, hsa-miR-514a-5p, hsa-miR-514b-3p, hsa-miR-514b-5p, hsa-miR-515-3p, hsa-miR-515-5p, hsa-miR-516b-5p, hsa-miR-517-5p, hsa-miR-5186, hsa-miR-5187-3p, hsa-miR-5187-5p, hsa-miR-5189-3p, hsa-miR-5189-5p, hsa-miR-518a-3p, hsa-miR-518a-5p, hsa-miR-518b,
hsa-miR-518c-3p, hsa-miR-518d-3p, hsa-miR-518d-5p, hsa-miR-518e-5p, hsa-miR-518f-3p, hsa-miR-518f-5p, hsa-miR-5190, hsa-miR-5191, hsa-miR-5192, hsa-miR-5193, hsa-miR-5194, hsa-miR-5195-3p, hsa-miR-5195-5p, hsa-miR-5196-3p, hsa-miR-5196-5p, hsa-miR-5197-3p, hsa-miR-5197-5p, hsa-miR-519a-3p, hsa-miR-519a-5p, hsa-miR-519b-3p, hsa-miR-519b-5p, hsa-miR-519c-3p, hsa-miR-519c-5p, hsa-miR-519d-3p, hsa-miR-519d-5p,
hsa-miR-519e-3p, hsa-miR-519e-5p, hsa-miR-520a-3p, hsa-miR-520a-5p, hsa-miR-520b-3p, hsa-miR-520c-3p, hsa-miR-520c-5p, hsa-miR-520d-3p, hsa-miR-520d-5p, hsa-miR-520e-3p, hsa-miR-520f-3p, hsa-miR-520f-5p, hsa-miR-520g-3p, hsa-miR-520g-5p, hsa-miR-520h, hsa-miR-521, hsa-miR-522-3p, hsa-miR-522-5p, hsa-miR-523-5p, hsa-miR-524-5p, hsa-miR-525-3p, hsa-miR-525-5p, hsa-miR-526a-5p, hsa-miR-526b-3p, hsa-miR-526b-5p,
hsa-miR-527, hsa-miR-532-3p, hsa-miR-532-5p, hsa-miR-539-3p, hsa-miR-539-5p, hsa-miR-541-3p, hsa-miR-541-5p, hsa-miR-542-3p, hsa-miR-542-5p, hsa-miR-543, hsa-miR-544a, hsa-miR-544b, hsa-miR-545-3p, hsa-miR-545-5p, hsa-miR-548a-3p, hsa-miR-548a-5p, hsa-miR-548aa, hsa-miR-548ab, hsa-miR-548ac, hsa-miR-548ad-5p, hsa-miR-548ae-3p, hsa-miR-548ae-5p, hsa-miR-548ah-3p, hsa-miR-548ah-5p, hsa-miR-548aj-3p,
hsa-miR-548aj-5p, hsa-miR-548ak, hsa-miR-548al, hsa-miR-548am-3p, hsa-miR-548am-5p, hsa-miR-548an, hsa-miR-548ao-5p, hsa-miR-548ap-3p, hsa-miR-548ap-5p, hsa-miR-548aq-3p, hsa-miR-548aq-5p, hsa-miR-548ar-3p, hsa-miR-548ar-5p, hsa-miR-548as-3p, hsa-miR-548as-5p, hsa-miR-548at-3p, hsa-miR-548at-5p, hsa-miR-548au-3p, hsa-miR-548au-5p, hsa-miR-548av-3p, hsa-miR-548av-5p, hsa-miR-548aw, hsa-miR-548ax, hsa-miR-548ay-3p, hsa-miR-548ay-5p,
hsa-miR-548az-3p, hsa-miR-548az-5p, hsa-miR-548b-5p, hsa-miR-548bb-3p, hsa-miR-548bb-5p, hsa-miR-548c-3p, hsa-miR-548c-5p, hsa-miR-548d-3p, hsa-miR-548d-5p, hsa-miR-548e-3p, hsa-miR-548e-5p, hsa-miR-548f-3p, hsa-miR-548f-5p, hsa-miR-548g-3p, hsa-miR-548g-5p, hsa-miR-548h-3p, hsa-miR-548h-5p, hsa-miR-548i, hsa-miR-548j-3p, hsa-miR-548j-5p, hsa-miR-548k, hsa-miR-548l, hsa-miR-548m, hsa-miR-548n, hsa-miR-548o-3p,
hsa-miR-548o-5p, hsa-miR-548p, hsa-miR-548q, hsa-miR-548s, hsa-miR-548t-3p, hsa-miR-548t-5p, hsa-miR-548u, hsa-miR-548v, hsa-miR-548w, hsa-miR-548x-3p, hsa-miR-548x-5p, hsa-miR-548y, hsa-miR-548z, hsa-miR-550a-3-5p, hsa-miR-550a-5p, hsa-miR-550b-2-5p, hsa-miR-550b-3p, hsa-miR-551b-5p, hsa-miR-552-3p, hsa-miR-552-5p, hsa-miR-553, hsa-miR-555, hsa-miR-556-3p, hsa-miR-556-5p, hsa-miR-557,
hsa-miR-5571-3p, hsa-miR-5571-5p, hsa-miR-5572, hsa-miR-5579-3p, hsa-miR-558, hsa-miR-5580-3p, hsa-miR-5580-5p, hsa-miR-5581-3p, hsa-miR-5581-5p, hsa-miR-5582-3p, hsa-miR-5582-5p, hsa-miR-5583-3p, hsa-miR-5583-5p, hsa-miR-5584-3p, hsa-miR-5584-5p, hsa-miR-5585-3p, hsa-miR-5585-5p, hsa-miR-5586-3p, hsa-miR-5586-5p, hsa-miR-5587-3p, hsa-miR-5587-5p, hsa-miR-5588-3p, hsa-miR-5588-5p, hsa-miR-5589-3p, hsa-miR-5589-5p,
hsa-miR-559, hsa-miR-5590-3p, hsa-miR-5590-5p, hsa-miR-5591-3p, hsa-miR-5591-5p, hsa-miR-561-3p, hsa-miR-561-5p, hsa-miR-562, hsa-miR-563, hsa-miR-564, hsa-miR-567, hsa-miR-568, hsa-miR-5680, hsa-miR-5681a, hsa-miR-5681b, hsa-miR-5682, hsa-miR-5683, hsa-miR-5684, hsa-miR-5685, hsa-miR-5687, hsa-miR-5688, hsa-miR-5689, hsa-miR-569, hsa-miR-5690, hsa-miR-5691,
hsa-miR-5692a, hsa-miR-5692b, hsa-miR-5692c, hsa-miR-5693, hsa-miR-5694, hsa-miR-5695, hsa-miR-5696, hsa-miR-5697, hsa-miR-5698, hsa-miR-5699-3p, hsa-miR-570-3p, hsa-miR-570-5p, hsa-miR-5700, hsa-miR-5701, hsa-miR-5702, hsa-miR-5703, hsa-miR-5704, hsa-miR-5705, hsa-miR-5706, hsa-miR-571, hsa-miR-573, hsa-miR-5739, hsa-miR-574-3p, hsa-miR-574-5p, hsa-miR-575,
hsa-miR-576-3p, hsa-miR-576-5p, hsa-miR-577, hsa-miR-578, hsa-miR-5787, hsa-miR-579-3p, hsa-miR-580-3p, hsa-miR-580-5p, hsa-miR-581, hsa-miR-582-5p, hsa-miR-583, hsa-miR-584-3p, hsa-miR-584-5p, hsa-miR-587, hsa-miR-588, hsa-miR-589-3p, hsa-miR-590-3p, hsa-miR-590-5p, hsa-miR-591, hsa-miR-592, hsa-miR-593-3p, hsa-miR-593-5p, hsa-miR-595, hsa-miR-596, hsa-miR-597-3p,
hsa-miR-597-5p, hsa-miR-599, hsa-miR-600, hsa-miR-602, hsa-miR-603, hsa-miR-604, hsa-miR-605-3p, hsa-miR-605-5p, hsa-miR-606, hsa-miR-6069, hsa-miR-607, hsa-miR-6071, hsa-miR-6072, hsa-miR-6073, hsa-miR-6074, hsa-miR-6076, hsa-miR-6077, hsa-miR-6078, hsa-miR-6079, hsa-miR-608, hsa-miR-6081, hsa-miR-6082, hsa-miR-6083, hsa-miR-6085, hsa-miR-6086,
hsa-miR-6088, hsa-miR-6089, hsa-miR-609, hsa-miR-6090, hsa-miR-610, hsa-miR-611, hsa-miR-612, hsa-miR-6124, hsa-miR-6126, hsa-miR-6127, hsa-miR-6128, hsa-miR-6129, hsa-miR-613, hsa-miR-6130, hsa-miR-6131, hsa-miR-6132, hsa-miR-6133, hsa-miR-6134, hsa-miR-615-3p, hsa-miR-615-5p, hsa-miR-616-3p, hsa-miR-616-5p, hsa-miR-6165, hsa-miR-617, hsa-miR-618,
hsa-miR-619-3p, hsa-miR-619-5p, hsa-miR-620, hsa-miR-621, hsa-miR-622, hsa-miR-623, hsa-miR-624-3p, hsa-miR-624-5p, hsa-miR-625-3p, hsa-miR-625-5p, hsa-miR-626, hsa-miR-627-3p, hsa-miR-627-5p, hsa-miR-628-3p, hsa-miR-628-5p, hsa-miR-629-3p, hsa-miR-629-5p, hsa-miR-630, hsa-miR-631, hsa-miR-632, hsa-miR-633, hsa-miR-634, hsa-miR-635, hsa-miR-636, hsa-miR-637,
hsa-miR-638, hsa-miR-639, hsa-miR-641, hsa-miR-642a-3p, hsa-miR-642a-5p, hsa-miR-642b-3p, hsa-miR-642b-5p, hsa-miR-643, hsa-miR-644a, hsa-miR-645, hsa-miR-646, hsa-miR-647, hsa-miR-649, hsa-miR-6499-3p, hsa-miR-6499-5p, hsa-miR-650, hsa-miR-6500-3p, hsa-miR-6500-5p, hsa-miR-6501-3p, hsa-miR-6501-5p, hsa-miR-6502-3p, hsa-miR-6503-3p, hsa-miR-6503-5p, hsa-miR-6504-3p, hsa-miR-6504-5p,
hsa-miR-6505-3p, hsa-miR-6505-5p, hsa-miR-6506-5p, hsa-miR-6507-3p, hsa-miR-6507-5p, hsa-miR-6508-3p, hsa-miR-6508-5p, hsa-miR-6509-3p, hsa-miR-6509-5p, hsa-miR-651-3p, hsa-miR-651-5p, hsa-miR-6510-5p, hsa-miR-6511a-3p, hsa-miR-6511a-5p, hsa-miR-6511b-3p, hsa-miR-6511b-5p, hsa-miR-6512-3p, hsa-miR-6512-5p, hsa-miR-6513-3p, hsa-miR-6513-5p, hsa-miR-6514-3p, hsa-miR-6514-5p, hsa-miR-6515-3p, hsa-miR-6515-5p, hsa-miR-6516-3p,
hsa-miR-6516-5p, hsa-miR-652-3p, hsa-miR-652-5p, hsa-miR-653-5p, hsa-miR-654-3p, hsa-miR-654-5p, hsa-miR-655-3p, hsa-miR-655-5p, hsa-miR-656-3p, hsa-miR-656-5p, hsa-miR-657, hsa-miR-658, hsa-miR-659-3p, hsa-miR-660-3p, hsa-miR-660-5p, hsa-miR-661, hsa-miR-663a, hsa-miR-663b, hsa-miR-664a-3p, hsa-miR-664a-5p, hsa-miR-664b-3p, hsa-miR-664b-5p, hsa-miR-665, hsa-miR-668-5p, hsa-miR-670-3p,
hsa-miR-670-5p, hsa-miR-671-5p, hsa-miR-6715a-3p, hsa-miR-6715b-3p, hsa-miR-6715b-5p, hsa-miR-6716-5p, hsa-miR-6718-5p, hsa-miR-6719-3p, hsa-miR-6720-3p, hsa-miR-6720-5p, hsa-miR-6721-5p, hsa-miR-6722-3p, hsa-miR-6724-5p, hsa-miR-6726-5p, hsa-miR-6727-3p, hsa-miR-6728-3p, hsa-miR-6728-5p, hsa-miR-6729-3p, hsa-miR-6729-5p, hsa-miR-6730-3p, hsa-miR-6730-5p, hsa-miR-6731-3p, hsa-miR-6731-5p, hsa-miR-6732-5p, hsa-miR-6733-3p,
hsa-miR-6733-5p, hsa-miR-6734-3p, hsa-miR-6734-5p, hsa-miR-6735-3p, hsa-miR-6735-5p, hsa-miR-6736-3p, hsa-miR-6736-5p, hsa-miR-6737-3p, hsa-miR-6737-5p, hsa-miR-6738-3p, hsa-miR-6738-5p, hsa-miR-6739-3p, hsa-miR-6739-5p, hsa-miR-6740-3p, hsa-miR-6740-5p, hsa-miR-6741-3p, hsa-miR-6741-5p, hsa-miR-6742-3p, hsa-miR-6742-5p, hsa-miR-6743-3p, hsa-miR-6743-5p, hsa-miR-6744-3p, hsa-miR-6744-5p, hsa-miR-6745, hsa-miR-6746-5p,
hsa-miR-6747-3p, hsa-miR-6747-5p, hsa-miR-6748-3p, hsa-miR-6748-5p, hsa-miR-6749-3p, hsa-miR-6749-5p, hsa-miR-675-3p, hsa-miR-675-5p, hsa-miR-6750-3p, hsa-miR-6750-5p, hsa-miR-6751-3p, hsa-miR-6751-5p, hsa-miR-6752-3p, hsa-miR-6752-5p, hsa-miR-6753-3p, hsa-miR-6754-3p, hsa-miR-6754-5p, hsa-miR-6755-3p, hsa-miR-6755-5p, hsa-miR-6756-3p, hsa-miR-6756-5p, hsa-miR-6757-3p, hsa-miR-6757-5p, hsa-miR-6758-3p, hsa-miR-6758-5p,
hsa-miR-6759-5p, hsa-miR-676-3p, hsa-miR-676-5p, hsa-miR-6760-3p, hsa-miR-6760-5p, hsa-miR-6761-3p, hsa-miR-6761-5p, hsa-miR-6762-3p, hsa-miR-6763-5p, hsa-miR-6764-3p, hsa-miR-6764-5p, hsa-miR-6765-3p, hsa-miR-6766-3p, hsa-miR-6766-5p, hsa-miR-6768-3p, hsa-miR-6768-5p, hsa-miR-6769a-3p, hsa-miR-6769a-5p, hsa-miR-6769b-3p, hsa-miR-6769b-5p, hsa-miR-6770-3p, hsa-miR-6770-5p, hsa-miR-6771-3p, hsa-miR-6771-5p, hsa-miR-6772-3p,
hsa-miR-6772-5p, hsa-miR-6773-3p, hsa-miR-6773-5p, hsa-miR-6774-5p, hsa-miR-6775-3p, hsa-miR-6775-5p, hsa-miR-6776-3p, hsa-miR-6776-5p, hsa-miR-6777-3p, hsa-miR-6777-5p, hsa-miR-6778-3p, hsa-miR-6778-5p, hsa-miR-6779-3p, hsa-miR-6779-5p, hsa-miR-6780a-3p, hsa-miR-6780a-5p, hsa-miR-6780b-3p, hsa-miR-6780b-5p, hsa-miR-6781-3p, hsa-miR-6781-5p, hsa-miR-6782-3p, hsa-miR-6782-5p, hsa-miR-6783-3p, hsa-miR-6783-5p, hsa-miR-6784-3p,
hsa-miR-6784-5p, hsa-miR-6785-5p, hsa-miR-6786-3p, hsa-miR-6786-5p, hsa-miR-6787-3p, hsa-miR-6787-5p, hsa-miR-6788-5p, hsa-miR-6789-3p, hsa-miR-6789-5p, hsa-miR-6790-3p, hsa-miR-6790-5p, hsa-miR-6791-3p, hsa-miR-6791-5p, hsa-miR-6792-3p, hsa-miR-6792-5p, hsa-miR-6793-3p, hsa-miR-6793-5p, hsa-miR-6794-3p, hsa-miR-6794-5p, hsa-miR-6795-3p, hsa-miR-6795-5p, hsa-miR-6796-3p, hsa-miR-6796-5p, hsa-miR-6797-3p, hsa-miR-6797-5p,
hsa-miR-6798-3p, hsa-miR-6798-5p, hsa-miR-6799-3p, hsa-miR-6799-5p, hsa-miR-6800-3p, hsa-miR-6801-3p, hsa-miR-6801-5p, hsa-miR-6802-3p, hsa-miR-6803-5p, hsa-miR-6804-3p, hsa-miR-6804-5p, hsa-miR-6805-3p, hsa-miR-6805-5p, hsa-miR-6806-3p, hsa-miR-6806-5p, hsa-miR-6807-3p, hsa-miR-6807-5p, hsa-miR-6808-5p, hsa-miR-6809-3p, hsa-miR-6809-5p, hsa-miR-6810-3p, hsa-miR-6810-5p, hsa-miR-6811-3p, hsa-miR-6811-5p, hsa-miR-6812-3p,
hsa-miR-6812-5p, hsa-miR-6813-5p, hsa-miR-6814-3p, hsa-miR-6814-5p, hsa-miR-6815-3p, hsa-miR-6815-5p, hsa-miR-6816-3p, hsa-miR-6816-5p, hsa-miR-6817-3p, hsa-miR-6817-5p, hsa-miR-6818-3p, hsa-miR-6818-5p, hsa-miR-6819-3p, hsa-miR-6819-5p, hsa-miR-6820-5p, hsa-miR-6821-3p, hsa-miR-6821-5p, hsa-miR-6822-3p, hsa-miR-6822-5p, hsa-miR-6823-3p, hsa-miR-6823-5p, hsa-miR-6824-3p, hsa-miR-6824-5p, hsa-miR-6825-3p, hsa-miR-6825-5p,
hsa-miR-6826-3p, hsa-miR-6826-5p, hsa-miR-6827-3p, hsa-miR-6827-5p, hsa-miR-6828-3p, hsa-miR-6828-5p, hsa-miR-6829-3p, hsa-miR-6829-5p, hsa-miR-6830-3p, hsa-miR-6830-5p, hsa-miR-6831-3p, hsa-miR-6831-5p, hsa-miR-6832-3p, hsa-miR-6832-5p, hsa-miR-6833-3p, hsa-miR-6833-5p, hsa-miR-6834-3p, hsa-miR-6834-5p, hsa-miR-6835-3p, hsa-miR-6835-5p, hsa-miR-6836-3p, hsa-miR-6836-5p, hsa-miR-6837-3p, hsa-miR-6837-5p, hsa-miR-6838-3p,
hsa-miR-6838-5p, hsa-miR-6839-3p, hsa-miR-6840-3p, hsa-miR-6840-5p, hsa-miR-6841-3p, hsa-miR-6841-5p, hsa-miR-6842-5p, hsa-miR-6843-3p, hsa-miR-6844, hsa-miR-6845-3p, hsa-miR-6846-3p, hsa-miR-6846-5p, hsa-miR-6847-3p, hsa-miR-6847-5p, hsa-miR-6848-3p, hsa-miR-6848-5p, hsa-miR-6849-3p, hsa-miR-6849-5p, hsa-miR-6850-3p, hsa-miR-6851-5p, hsa-miR-6852-3p, hsa-miR-6852-5p, hsa-miR-6853-5p, hsa-miR-6854-3p, hsa-miR-6854-5p,
hsa-miR-6855-3p, hsa-miR-6855-5p, hsa-miR-6856-3p, hsa-miR-6856-5p, hsa-miR-6857-3p, hsa-miR-6857-5p, hsa-miR-6858-3p, hsa-miR-6858-5p, hsa-miR-6859-3p, hsa-miR-6859-5p, hsa-miR-6860, hsa-miR-6861-3p, hsa-miR-6861-5p, hsa-miR-6862-3p, hsa-miR-6862-5p, hsa-miR-6863, hsa-miR-6864-3p, hsa-miR-6864-5p, hsa-miR-6865-3p, hsa-miR-6865-5p, hsa-miR-6866-3p, hsa-miR-6866-5p, hsa-miR-6867-3p, hsa-miR-6867-5p, hsa-miR-6868-3p,
hsa-miR-6868-5p, hsa-miR-6869-3p, hsa-miR-6869-5p, hsa-miR-6870-3p, hsa-miR-6870-5p, hsa-miR-6871-3p, hsa-miR-6871-5p, hsa-miR-6872-3p, hsa-miR-6872-5p, hsa-miR-6873-3p, hsa-miR-6873-5p, hsa-miR-6874-3p, hsa-miR-6874-5p, hsa-miR-6875-3p, hsa-miR-6875-5p, hsa-miR-6876-3p, hsa-miR-6876-5p, hsa-miR-6877-3p, hsa-miR-6877-5p, hsa-miR-6878-3p, hsa-miR-6878-5p, hsa-miR-6879-3p, hsa-miR-6879-5p, hsa-miR-6880-3p, hsa-miR-6880-5p,
hsa-miR-6881-3p, hsa-miR-6881-5p, hsa-miR-6882-3p, hsa-miR-6882-5p, hsa-miR-6883-3p, hsa-miR-6883-5p, hsa-miR-6884-3p, hsa-miR-6884-5p, hsa-miR-6885-3p, hsa-miR-6885-5p, hsa-miR-6886-3p, hsa-miR-6886-5p, hsa-miR-6887-3p, hsa-miR-6887-5p, hsa-miR-6888-3p, hsa-miR-6888-5p, hsa-miR-6889-5p, hsa-miR-6890-3p, hsa-miR-6890-5p, hsa-miR-6891-3p, hsa-miR-6891-5p, hsa-miR-6892-3p, hsa-miR-6892-5p, hsa-miR-6893-3p, hsa-miR-6893-5p,
hsa-miR-6894-3p, hsa-miR-6894-5p, hsa-miR-6895-3p, hsa-miR-6895-5p, hsa-miR-7-1-3p, hsa-miR-7-2-3p, hsa-miR-7-5p, hsa-miR-708-5p, hsa-miR-7106-3p, hsa-miR-7106-5p, hsa-miR-7107-3p, hsa-miR-7107-5p, hsa-miR-7108-3p, hsa-miR-7108-5p, hsa-miR-7109-3p, hsa-miR-7109-5p, hsa-miR-711, hsa-miR-7110-3p, hsa-miR-7110-5p, hsa-miR-7111-3p, hsa-miR-7111-5p, hsa-miR-7112-3p, hsa-miR-7112-5p, hsa-miR-7113-3p, hsa-miR-7113-5p,
hsa-miR-7114-3p, hsa-miR-7114-5p, hsa-miR-7150, hsa-miR-7151-3p, hsa-miR-7151-5p, hsa-miR-7152-3p, hsa-miR-7152-5p, hsa-miR-7153-3p, hsa-miR-7153-5p, hsa-miR-7154-3p, hsa-miR-7154-5p, hsa-miR-7155-3p, hsa-miR-7155-5p, hsa-miR-7156-3p, hsa-miR-7156-5p, hsa-miR-7157-3p, hsa-miR-7157-5p, hsa-miR-7158-3p, hsa-miR-7158-5p, hsa-miR-7159-3p, hsa-miR-7159-5p, hsa-miR-7160-3p, hsa-miR-7160-5p, hsa-miR-7161-3p, hsa-miR-7161-5p,
hsa-miR-7162-3p, hsa-miR-744-3p, hsa-miR-744-5p, hsa-miR-7515, hsa-miR-758-3p, hsa-miR-758-5p, hsa-miR-759, hsa-miR-760, hsa-miR-761, hsa-miR-762, hsa-miR-764, hsa-miR-765, hsa-miR-766-3p, hsa-miR-766-5p, hsa-miR-767-3p, hsa-miR-767-5p, hsa-miR-769-3p, hsa-miR-769-5p, hsa-miR-770-5p, hsa-miR-7702, hsa-miR-7703, hsa-miR-7704, hsa-miR-7843-3p, hsa-miR-7843-5p, hsa-miR-7844-5p,
hsa-miR-7845-5p, hsa-miR-7847-3p, hsa-miR-7848-3p, hsa-miR-7849-3p, hsa-miR-7850-5p, hsa-miR-7851-3p, hsa-miR-7852-3p, hsa-miR-7853-5p, hsa-miR-7854-3p, hsa-miR-7855-5p, hsa-miR-7856-5p, hsa-miR-7973, hsa-miR-7974, hsa-miR-7976, hsa-miR-7977, hsa-miR-8052, hsa-miR-8054, hsa-miR-8055, hsa-miR-8056, hsa-miR-8057, hsa-miR-8059, hsa-miR-8060, hsa-miR-8061, hsa-miR-8062, hsa-miR-8063,
hsa-miR-8064, hsa-miR-8065, hsa-miR-8066, hsa-miR-8067, hsa-miR-8068, hsa-miR-8069, hsa-miR-8070, hsa-miR-8071, hsa-miR-8072, hsa-miR-8073, hsa-miR-8074, hsa-miR-8075, hsa-miR-8076, hsa-miR-8077, hsa-miR-8078, hsa-miR-8079, hsa-miR-8080, hsa-miR-8081, hsa-miR-8082, hsa-miR-8083, hsa-miR-8084, hsa-miR-8085, hsa-miR-8086, hsa-miR-8087, hsa-miR-8088,
hsa-miR-8089, hsa-miR-8485, hsa-miR-873-3p, hsa-miR-873-5p, hsa-miR-874-3p, hsa-miR-874-5p, hsa-miR-875-3p, hsa-miR-875-5p, hsa-miR-876-5p, hsa-miR-877-3p, hsa-miR-877-5p, hsa-miR-885-3p, hsa-miR-885-5p, hsa-miR-887-5p, hsa-miR-888-3p, hsa-miR-888-5p, hsa-miR-889-3p, hsa-miR-889-5p, hsa-miR-890, hsa-miR-891a-3p, hsa-miR-891a-5p, hsa-miR-891b, hsa-miR-892a, hsa-miR-892b, hsa-miR-892c-3p,
hsa-miR-892c-5p, hsa-miR-9-3p, hsa-miR-9-5p, hsa-miR-920, hsa-miR-921, hsa-miR-922, hsa-miR-924, hsa-miR-92a-1-5p, hsa-miR-92a-2-5p, hsa-miR-92a-3p, hsa-miR-92b-3p, hsa-miR-92b-5p, hsa-miR-93-3p, hsa-miR-93-5p, hsa-miR-933, hsa-miR-935, hsa-miR-936, hsa-miR-937-5p, hsa-miR-938, hsa-miR-939-3p, hsa-miR-939-5p, hsa-miR-940, hsa-miR-941, hsa-miR-942-3p, hsa-miR-942-5p,
hsa-miR-943, hsa-miR-944, hsa-miR-95-5p, hsa-miR-9500, hsa-miR-96-3p, hsa-miR-96-5p, hsa-miR-98-3p, hsa-miR-98-5p, hsa-miR-99a-5p, hsa-miR-99b-5p

microRNA set: DNA-binding transcription factor activity (GO:0003700)
